Ganglioside GM2 (d18:1/26:0)
Homo sapiens, Harmonizome dataset HMDB Metabolites of Enzymes

Link: http://www.hmdb.ca/metabolites/HMDB04944
Set type: metabolite
Association: protein-metabolite associations by manual literature curation
Measurement: association by literature curation

Genes (51):
- B3GALT4 (beta-1,3-galactosyltransferase 4)
- B3GALT5 (beta-1,3-galactosyltransferase 5)
- B3GNT5 (UDP-GlcNAc:betaGal beta-1,3-N-acetylglucosaminyltransferase 5)
- B4GALNT1 (beta-1,4-N-acetyl-galactosaminyltransferase 1)
- CD1A (CD1a molecule)
- CD1B (CD1b molecule)
- CD1C (CD1c molecule)
- CD1D (CD1d molecule)
- CD1E (CD1e molecule)
- CPTP (ceramide-1-phosphate transfer protein)
- GBA2 (glucosylceramidase beta 2)
- GBGT1 (globoside alpha-1,3-N-acetylgalactosaminyltransferase 1 (FORS blood group))
- GLB1 (galactosidase beta 1)
- GLTP (glycolipid transfer protein)
- GLTPD2 (glycolipid transfer protein domain containing 2)
- GM2A (ganglioside GM2 activator)
- GPAA1 (glycosylphosphatidylinositol anchor attachment 1)
- HEXA (hexosaminidase subunit alpha)
- HEXB (hexosaminidase subunit beta)
- LBP (lipopolysaccharide binding protein)
- LCT (lactase)
- NEU1 (neuraminidase 1)
- NEU2 (neuraminidase 2)
- NEU3 (neuraminidase 3)
- NEU4 (neuraminidase 4)
- NPC2 (NPC intracellular cholesterol transporter 2)
- PIGA (phosphatidylinositol glycan anchor biosynthesis class A)
- PIGB (phosphatidylinositol glycan anchor biosynthesis class B)
- PIGC (phosphatidylinositol glycan anchor biosynthesis class C)
- PIGF (phosphatidylinositol glycan anchor biosynthesis class F)
- PIGG (phosphatidylinositol glycan anchor biosynthesis class G (EMM blood group))
- PIGH (phosphatidylinositol glycan anchor biosynthesis class H)
- PIGK (phosphatidylinositol glycan anchor biosynthesis class K)
- PIGL (phosphatidylinositol glycan anchor biosynthesis class L)
- PIGM (phosphatidylinositol glycan anchor biosynthesis class M)
- PIGN (phosphatidylinositol glycan anchor biosynthesis class N)
- PIGO (phosphatidylinositol glycan anchor biosynthesis class O)
- PIGP (phosphatidylinositol glycan anchor biosynthesis class P)
- PIGQ (phosphatidylinositol glycan anchor biosynthesis class Q)
- PIGS (phosphatidylinositol glycan anchor biosynthesis class S)
- PIGT (phosphatidylinositol glycan anchor biosynthesis class T)
- PIGU (phosphatidylinositol glycan anchor biosynthesis class U)
- PIGV (phosphatidylinositol glycan anchor biosynthesis class V)
- PIGW (phosphatidylinositol glycan anchor biosynthesis class W)
- PIGX (phosphatidylinositol glycan anchor biosynthesis class X)
- PIGY (phosphatidylinositol glycan anchor biosynthesis class Y)
- PIGZ (phosphatidylinositol glycan anchor biosynthesis class Z (Gwada blood group))
- PLEKHA8 (pleckstrin homology domain containing A8)
- PLEKHA8P1 (pleckstrin homology domain containing A8 pseudogene 1)
- ST3GAL5 (ST3 beta-galactoside alpha-2,3-sialyltransferase 5)
- ST8SIA1 (ST8 alpha-N-acetyl-neuraminide alpha-2,8-sialyltransferase 1)
